NFYC (nuclear transcription factor Y subunit gamma)
Homo sapiens, ChEA3 tissue library, all tissues

Content: genes co-expressed with the factor in samples of this tissue

Co-expressed genes (300):
CAP1 CTC-498M16.3 PPT1 EXO5 SMAP2 GRM1 RPS6KB2 EEF2KMT EEF1B2P8 ZNF385A BARX1 MEIOSIN FAHD1 COL9A2 CITED4 CD200R1L MYL6BP1 FAM86GP PINLYP PSMC5 ANP32D SNRPGP15 GPSM3 SNRPGP10 CES5A
CA2 ZMPSTE24 CXCR2 RBM17P4 CTD-2561J22.3 KLHL4 DPF2 NCF1 DOK3 HNRNPA3P13 ARHGAP25 SPI1 NCF1C MOB3A PARVG SHKBP1 TFEB CNPY3 RGS14 NCF4 LRRC25 CFP CORO1A STXBP2 RP4-583P15.14
HRH2 HEPN1 PRKCD ZNF586 CTD-2207O23.12 NFAM1 TREML2 RHOG SELPLG NCF1B MYO1F LAPTM5 ARRB2 WAS CSNK2B WIPF1 FGD3 FPR1 RP11-713H12.1 VSIR CYTH4 BCL6 ABTB1 LSP1 GMIP
HCK TRBV25-1 CXCR1 SIPA1 ADGRE5 NOC4L S1PR4 TRBV30 ARHGAP45 ATP6V0D1 FMNL1 CYBA FAM90A12 LILRA2 ANP32A TMT1B MMP25 RNF167 FLOT2 CEACAM3 HCLS1 ZDHHC18 LILRB3 ICAM3 SIGLEC14
APOBR CNPPD1 ARHGAP30 ACTB ITGAX FCHO1 NADK ADAM8 DGKG RASGRP4 RPS6P16 VASP UQCRC1 R3HDM4 RPS6KA1 LPAR2 RP11-680G24.4 SYK FGR PRR14 SIRPB1 LRCH4 EIF1AXP1 LCP1 STK40
GRK6 SIRT6 TNFRSF10C C5AR1 MEFV TLR9 PES1P1 C1orf159 APBB1IP LOC100421166 ADGRG3 ATG16L2 TSC22D4 MSRB1 FRAT2 CLEC11A BMP8B C19orf47 GBA1LP PSD4 ZNF669 DOCK8 LIMD2 FPR2 SLC12A9
CSF3R PTPN6 LILRA6 PCSK5 MXD1 FAM157A PPIH XKR8 THEMIS2 SIGLEC5 IL17RA SH2D3C TLR2 ARPC4 YPEL3 DPM2 OR8B7P ARHGAP9 NDOR1 RP11-34P13.15 PTAFR YBX1 MED25 NUTM2G CSK
IL6R VDAC1P1 RAB24 AURKAIP1 CSF2RB SCMH1 GLT1D1 BST1 TNFRSF1B OAZ1 P2RY13 NCK2 CD37 LLNLF-173C4.2 SF3B4 ALOX5 ABCA9 RPL7P46 NCKAP1L ARHGAP27 ATP6V0B CYBC1 COTL1 PADI4 CCR3
EVI2B RP11-331N16.1 DEDD2 INKA2 AURKB ADGRE3 NHP2 GRK2 OSCAR LAT2 CCDC88B SIRPB2 RAC2 ADGRE2 CCER1 DBNL AC007618.3 TYK2 RPL7P41 NDUFB9P2 MLKL MYD88 CATSPERQ AC018755.18 TRIT1
DPEP2 AC091304.1 CTD-2031P19.4 RPL41P5 THOC6 NDUFV1 TRBV13 ABCC12 NAGK RASSF2 NCF2 POLDIP3 CDCA8 RP5-1147A1.1 RP11-731J8.1 ALOX5AP LCMT1 NOD2 HLA-E DEF6 VNN2 ALAS1 AC005517.3 PLCB2 RASGRP2
PSMD8 FRAT1 ARHGAP4 LYN OR8S1 RASSF5 HLA-B EIF3L FES AQP11 RP4-669L17.8 RPL4P1 PUF60 TGFB1 FUT7 CDC20 TMEM71 VAV1 QRSL1 AC005262.4 SLC25A6 TAF7 ATF1 CLEC4E KRT18P36
RELT PROK2 MNDA PIK3CD LYL1 LILRA1 CCND3 PRMT2IP ZC3H3 RP11-419N10.5 NRROS C11orf21 RAC1P5 CHMP7 SELL NLRP12 HDHD5 KCNAB2 MIIP AGTRAP LGALS9 DGLUCY NKIRAS2 CD3G RPP25L
